Organism: Rattus norvegicus
Source: Rat Genome Database disease ontology annotations
Evidence codes: ISO sequence orthology

Genes annotated directly (1):
- Tuba4a (tubulin, alpha 4A): ISO from ClinVar; ISO from OMIM

Disease: Spastic ataxia 11, autosomal dominant
A progressive neurologic disorder characterized by gait disturbances due to ataxia and spasticity of the lower limbs, caused by heterozygous mutation in the TUBA4A gene on chromosome 2q35.
Identifier: DOID:9009349
Synonyms: SPAX11
Parent terms: is a spastic ataxia
